microRNA set: dorsal spinal cord interneuron posterior axon guidance (GO:0097379)
Species: Homo sapiens
Database: miEAA, GO Annotations indirect mature

microRNAs (4):
hsa-miR-552-5p, hsa-miR-141-3p, hsa-miR-302c-5p, hsa-miR-200a-3p
